Organism: Xenopus tropicalis
Source: Alliance of Genome Resources disease annotations
Evidence codes: IEA electronic annotation

Associated genes (1):
- col1a1 (collagen, type I, alpha 1): implicated via orthology, IEA based on COL1A1 (Hsa)

Further genes annotated to more specific terms (1):
- tbce (tubulin folding cofactor E)

Disease: Caffey disease
A bone inflammation disease that causes bone changes, soft tissue swelling and irritability in infants. The disease has been associated with COL1A1 gene. It has symptom soft-tissue swelling, has symptom bone lesions, and has symptom irritability.
Identifier: DOID:4257
Synonyms: Caffey De Toni Silvermann Syndrome; congenital cortical hyperostoses; cortical congenital hyperostosis; Familial Caffey's Disease; Familial Caffey Disease; Familial Caffeys Disease
Parent terms: is a hyperostosis; is a osteochondrodysplasia; is a bone inflammation disease; is a Infant, Newborn, Diseases
Child terms with annotated genes: Kenny-Caffey syndrome (1)
